Organism: Bos taurus
Source: Gene Ontology annotations
Aspect: biological process
Evidence codes: IDA direct assay; IEA electronic annotation; ISS sequence or structural similarity

Genes annotated directly (4):
- BCKDHA (branched chain keto acid dehydrogenase E1 subunit alpha): involved in, IDA PMID:283398; IDA PMID:447664
- BCKDHB (branched chain keto acid dehydrogenase E1 subunit beta): involved in, ISS
- DBT (dihydrolipoamide branched chain transacylase E2): involved in, IDA PMID:283398; IEA
- DLD (dihydrolipoamide dehydrogenase): involved in, IEA

GO term: branched-chain alpha-keto acid decarboxylation to branched-chain acyl-CoA
The chemical reactions and pathways resulting in the formation of a branched-chain acyl-CoA by the oxidative decarboxylation of a branched-chain alpha-keto acid derived from L-leucine, L-isoleucine or L-valine. This pathway comprises a series of three reactions carried out by a multisubunit complex called the 'branched-chain alpha-keto acid dehydrogenase complex', even though branched-chain alpha-keto acid dehydrogenase activity describes only one of those reactions. The combination of the three reactions can be summarized as: 3-methyl-2-oxobutanoate + coenzyme A + NAD+ -> branched-chain acyl-CoA + CO2 + NADH. Specific substrates include 3-methyl-2-oxobutanoate (a transamination product of L-valine), (S)-3-methyl-2-oxopentanoate (a transamination product of L-isoleucine) and 4-methyl-2-oxopentanoate (a transamination product of L-leucine), which generate the products 2-methylpropanoyl-CoA, 2-methylbutanoyl-CoA and 3-methylbutanoyl-CoA, respectively.
Identifier: GO:0120552
Synonyms: branched-chain 2-oxo acid dehydrogenase system; branched-chain alpha-keto acid dehydrogenase system
Parent terms: is a carboxylic acid metabolic process; is a fatty-acyl-CoA metabolic process; part of branched-chain amino acid catabolic process
